positive regulation of neuron apoptotic process
Homo sapiens, Harmonizome dataset GO Biological Process Annotations 2025

Any process that activates or increases the frequency, rate or extent of cell death of neurons by apoptotic process. (Gene Ontology, GO_0043525)

Link: http://amigo.geneontology.org/amigo/term/GO:0043525
Set type: biological process
Association: gene-biological process associations from curated gene annotations
Measurement: association by literature curation

Genes (40):
- APP (amyloid beta precursor protein)
- ATF4 (activating transcription factor 4)
- BACE1 (beta-secretase 1)
- BAX (BCL2 associated X, apoptosis regulator)
- BBC3 (BCL2 binding component 3)
- CASP10 (caspase 10)
- CASP12 (caspase 12 (gene/pseudogene))
- CASP14 (caspase 14)
- CASP2 (caspase 2)
- CASP3 (caspase 3)
- CASP4 (caspase 4)
- CASP5 (caspase 5)
- CASP6 (caspase 6)
- CASP7 (caspase 7)
- CASP8 (caspase 8)
- CASP9 (caspase 9)
- CCL3 (C-C motif chemokine ligand 3)
- CDK5 (cyclin dependent kinase 5)
- CDK5R1 (cyclin dependent kinase 5 regulatory subunit 1)
- CFLAR (CASP8 and FADD like apoptosis regulator)
- CTNNB1 (catenin beta 1)
- DDIT3 (DNA damage inducible transcript 3)
- EPHA7 (EPH receptor A7)
- FBXW7 (F-box and WD repeat domain containing 7)
- FOXO3 (forkhead box O3)
- GRN (granulin precursor)
- GSK3A (glycogen synthase kinase 3 alpha)
- GSK3B (glycogen synthase kinase 3 beta)
- MCL1 (MCL1 apoptosis regulator, BCL2 family member)
- NANOS1 (nanos C2HC-type zinc finger 1)
- NF1 (neurofibromin 1)
- NUPR1 (nuclear protein 1, transcriptional regulator)
- PCSK9 (proprotein convertase subtilisin/kexin type 9)
- PHB1 (prohibitin 1)
- PRNP (prion protein (Kanno blood group))
- SRPK2 (SRSF protein kinase 2)
- TFAP2A (transcription factor AP-2 alpha)
- TFAP2B (transcription factor AP-2 beta)
- TGFB2 (transforming growth factor beta 2)
- TNF (tumor necrosis factor)
